Compound: GW621823A
Species: Homo sapiens
Database: DSigDB
Evidence: kinase inhibitor profiling, GSK panel

Targets (1):
- EGFR (epidermal growth factor receptor): 4.97% of control activity at 1uM; 11.82% of control activity at 1uM
